Structure: ABplpa
Species: Caenorhabditis elegans
Database: WormBase anatomy annotations
Description: embryonic cell
Identifier: WBbt:0005950
Parent terms: is a embryonic cell

Genes expressed here (21):
- ceh-43 (Homeobox domain-containing protein;Homeobox protein ceh-43): WBPaper00004947
- cnd-1 (Neurogenic differentiation factor 1): WBPaper00004409; WBPaper00031983
- egl-18 (Putative transcription factor egl-18): WBPaper00004833
- elt-6 (Transcription factor elt-6): WBPaper00004833
- glp-1 (glp-1/Notch intracellular domain): WBPaper00001941
- hcp-3 (Histone H3-like centromeric protein hcp-3): uncertain, WBPaper00005281
- inx-3 (Innexin-3): WBPaper00005835
- mes-3 (Polycomb protein mes-3): WBPaper00005019
- mls-2 (Homeobox protein mls-2): WBPaper00041013
- mrg-1 (Mortality factor related protein 1): WBPaper00028985
- nhr-2 (Nuclear hormone receptor family member nhr-2): WBPaper00002779
- pes-1 (Forkhead box protein pes-1): WBPaper00001926
- plp-1 (Transcriptional activator plp-1): WBPaper00032400
- ref-1 (Regulator of fusion ref-1): WBPaper00027000
- scc-1 (Sister chromatid cohesion protein 1): WBPaper00005937
- sdz-33 (F-box associated domain-containing protein sdz-33): WBPaper00024645
- sdz-36 (SKN-1 Dependent Zygotic transcript): WBPaper00024645
- sdz-4 (F-box domain-containing protein): WBPaper00024645
- sun-1 (Sun domain-containing protein 1): WBPaper00006526
- ten-1 (EGF-like domain-containing protein;Teneurin-1;Tox-GHH domain-containing protein): WBPaper00025239
- unc-40 (Netrin receptor unc-40): WBPaper00002571
